muscle cell of abdominal 2 ventral acute muscle 2
Drosophila melanogaster, Alliance of Genome Resources curated wild-type expression

Any muscle cell (FBbt:00005074) that is part of some abdominal 2 ventral acute muscle 2 (FBbt:00058509).

Identifier: FBbt:00000690
Synonyms: A2 VA2 cell
Parent terms: is a abdominal 2 ventral acute muscle cell; is a muscle cell of ventral acute muscle 2; part of abdominal 2 ventral acute muscle 2

Genes expressed here (3):
- ap (apterous): (embryonic stage, in situ reporter) PMID:1524829
- mtSSB (mitochondrial single stranded DNA-binding protein): (larval stage, immunohistochemistry) PMID:1460464
- slou (slouch): (embryonic stage, immunohistochemistry) PMID:1980118
